Transient Ischemic Attack
Homo sapiens, DisGeNET, curated associations

UMLS: C0007787
Class: Disease or Syndrome

Associated genes (10):
- C3 (complement C3): score 0.50; CTD; 1 papers
- CASP9 (caspase 9): score 0.50; CTD; 1 papers
- HTRA2 (HtrA serine peptidase 2): score 0.50; CTD; 1 papers
- SOD2 (superoxide dismutase 2): score 0.31; CTD; 1 papers
- ADORA1 (adenosine A1 receptor): score 0.30; CTD; 1 papers
- BAD (BCL2 associated agonist of cell death): score 0.30; CTD; 1 papers
- ILK (integrin linked kinase): score 0.30; CTD; 1 papers
- SOD1 (superoxide dismutase 1): score 0.30; CTD; 4 papers
- CYCS (cytochrome c, somatic): score 0.30; CTD; 1 papers
- NDRG2 (NDRG family member 2): score 0.30; CTD; 1 papers
